# RAF-independent MAPK1/3 Activation R-HSA-112409

Organism: Homo sapiens
Source: Enrichr library Reactome 2022
Set type: genes taking part in a curated pathway
Resource: https://reactome.org/download-data

Genes (23):
- CDK1 (cyclin dependent kinase 1)
- DUSP10 (dual specificity phosphatase 10)
- DUSP12 (dual specificity phosphatase 12)
- DUSP16 (dual specificity phosphatase 16)
- DUSP2 (dual specificity phosphatase 2)
- DUSP4 (dual specificity phosphatase 4)
- DUSP5 (dual specificity phosphatase 5)
- DUSP6 (dual specificity phosphatase 6)
- DUSP7 (dual specificity phosphatase 7)
- DUSP8 (dual specificity phosphatase 8)
- DUSP9 (dual specificity phosphatase 9)
- IL6 (interleukin 6)
- IL6R (interleukin 6 receptor)
- IL6ST (interleukin 6 cytokine family signal transducer)
- JAK1 (Janus kinase 1)
- JAK2 (Janus kinase 2)
- MAP2K1 (mitogen-activated protein kinase kinase 1)
- MAP2K2 (mitogen-activated protein kinase kinase 2)
- MAPK1 (mitogen-activated protein kinase 1)
- MAPK3 (mitogen-activated protein kinase 3)
- PEA15 (proliferation and apoptosis adaptor protein 15)
- PTPN11 (protein tyrosine phosphatase non-receptor type 11)
- TYK2 (tyrosine kinase 2)
